# neuronal cell body membrane

Organism: Mus musculus
Source: miEAA, miRPathDB GO Cellular component mature

microRNAs (5):
mmu-miR-675-3p, mmu-miR-126a-5p, mmu-miR-27a-5p, mmu-miR-5119, mmu-miR-434-3p
